regulation of centromeric sister chromatid cohesion
Rattus norvegicus, Gene Ontology annotations

Any process that modulates the frequency, rate or extent of sister chromatid cohesion in the centromeric region of a chromosome.

Identifier: GO:0070602
Synonyms: regulation of sister chromatid cohesion at centromere
Parent terms: is a regulation of sister chromatid cohesion
Regulates: regulates centromeric sister chromatid cohesion
Child terms with annotated genes: regulation of maintenance of meiotic sister chromatid cohesion, centromeric (1); regulation of maintenance of mitotic sister chromatid cohesion, centromeric (2)
Aspect: biological process
Evidence codes: IBA biological aspect of ancestor; IEA electronic annotation; ISO sequence orthology; ISS sequence or structural similarity

Genes annotated directly (2):
- Axin2 (axin 2): involved in, IBA; IEA; ISO
- Ctnnb1 (catenin beta 1): involved in, ISS; ISO

Further genes annotated to more specific terms (3):
Bub1, Naa10, Sgo2
